Organism: Homo sapiens
Source: singleCellBase
Tissue: Esophagus

Markers, PMID 31892341 (2):
- CD1C (CD1c molecule)
- CLEC10A (C-type lectin domain containing 10A)

Markers, PMID 33293583 (25):
- APOC1 (apolipoprotein C1)
- APOE (apolipoprotein E)
- C1orf54 (chromosome 1 open reading frame 54)
- C1QA (complement C1q A chain)
- C1QB (complement C1q B chain)
- C1QC (complement C1q C chain)
- CCL22 (C-C motif chemokine ligand 22)
- CLEC9A (C-type lectin domain containing 9A)
- CLlC3
- CPNE3 (copine 3)
- CPVL (carboxypeptidase vitellogenic like)
- CXCL3 (C-X-C motif chemokine ligand 3)
- DNASE1L3 (deoxyribonuclease 1L3)
- EREG (epiregulin)
- FSCN1 (fascin actin-bundling protein 1)
- GZMB (granzyme B)
- IDO1 (indoleamine 2,3-dioxygenase 1)
- IGKC (immunoglobulin kappa constant)
- IL1B (interleukin 1 beta)
- IL1RN (interleukin 1 receptor antagonist)
- JCHAIN (joining chain of multimeric IgA and IgM)
- LAMP3 (lysosome associated membrane protein 3)
- LlLRA4
- PTGS2 (prostaglandin-endoperoxide synthase 2)
- TBC1D4 (TBC1 domain family member 4)

Markers, PMID 33293583 (2):
CD1C, FCER1A

Markers, PMID 33293583 (1):
CLEC4C

Cell type: Dendritic cells, Esophagus
Subtypes: CDC2; MDC; PDC
Papers: scRNA-seq assessment of the Human lung, spleen, and esophagus tissue stability after cold preservation | Immune suppressive landscape in the Human esophageal squamous cell carcinoma microenvironment | Immune suppressive landscape in the human esophageal squamous cell carcinoma microenvironment
